GO term: Golgi apparatus
Species: Macaca mulatta
Database: Gene Ontology annotations
Description: A membrane-bound cytoplasmic organelle of the endomembrane system that further processes the core oligosaccharides (e.g. N-glycans) added to proteins in the endoplasmic reticulum and packages them into membrane-bound vesicles. The Golgi apparatus operates at the intersection of the secretory, lysosomal, and endocytic pathways.
Identifier: GO:0005794
Synonyms: Golgi complex
Parent terms: is a intracellular membrane-bounded organelle; part of cytoplasm; part of endomembrane system
Child terms with annotated genes: Golgi membrane (492); GARP complex (5); Golgi lumen (25); cis-Golgi network (87); COG complex (11); COPI vesicle coat (13); clathrin coat of trans-Golgi network vesicle (16); Ric1-Rgp1 guanyl-nucleotide exchange factor complex (2); Golgi apparatus subcompartment (341); postsynaptic Golgi apparatus (4); TRAPPII protein complex (8); TRAPPIII protein complex (4)
Aspect: cellular component
Further genes annotated only to more specific terms: 407
Evidence codes: IBA biological aspect of ancestor; IEA electronic annotation; ISS sequence or structural similarity

Genes annotated directly (19):
- ACTL7A (actin like 7A): located in, IEA | colocalizes with, IEA
- B4GALT3 (beta-1,4-galactosyltransferase 3): is active in, IBA; IEA | located in, IEA
- CHPF2 (chondroitin polymerizing factor 2): is active in, IBA; IEA | located in, IEA
- ELMOD3 (ELMO domain containing 3): is active in, IBA; IEA
- EXT1 (exostosin glycosyltransferase 1): is active in, IBA; IEA | located in, IEA
- FAM20A (FAM20A golgi associated secretory pathway pseudokinase): located in, IEA | colocalizes with, IBA; IEA
- FAM20B (FAM20B glycosaminoglycan xylosylkinase): colocalizes with, IBA | located in, IEA
- FAM20C (FAM20C golgi associated secretory pathway kinase): colocalizes with, IBA | located in, IEA
- FUT1 (fucosyltransferase 1): is active in, IBA; IEA
- GALNT3 (polypeptide N-acetylgalactosaminyltransferase 3): is active in, IBA | colocalizes with, IEA
- GPER1 (G protein-coupled estrogen receptor 1): is active in, IBA | located in, IEA; ISS
- OPTN (optineurin): located in, IEA; ISS | is active in, IBA
- PDE2A3: located in, ISS
- PLSCR1 (phospholipid scramblase 1): located in, ISS
- RXYLT1 (ribitol xylosyltransferase 1): is active in, IBA | located in, IEA | part of, IEA
- SEC14L1 (SEC14 like lipid binding 1): located in, IEA | colocalizes with, IEA
- SMO (smoothened, frizzled class receptor): colocalizes with, IEA | is active in, IEA
- STK25 (serine/threonine kinase 25): located in, IEA | colocalizes with, IEA | is active in, IBA
- UXS1 (UDP-glucuronate decarboxylase 1): is active in, IBA; IEA

Genes annotated directly: located in, IEA (540):
TBC1D14, CORO7, NDRG2, LAPTM4A, CHST13, MAN2A1, RHO, PRCD, COQ6, ASAP2, DENND4C, ZFYVE1, DKK2, PSEN2, WLS, USO1, CLN5, VAMP4, CABP2, SLC1A6, POFUT2, CREG2, CHST2, FAM161B, ARCN1,
RTN3, AP1G2, SLC10A7, CLCN3, GJA1, KIF1C, ADCY3, NECAB3, CHST8, ASAP1, CCDC88B, SERINC3, FGFR3, YIPF4, F10, LYN, CD36, LOC707197, RAB34, COPA, DPY30, LTBR, HFM1, AP1M1, A0A5F7ZAX7,
OPALIN, AKAP9, CA4, TTC3, SPRR3, AVPR1B, CLINT1, PDGFRA, RAB29, TM9SF2, DNAAF6, QPCTL, GFY, WIPI1, GKN1, ARF3, PRRC1, UNC50, PRKCD, RASEF, SELENOM, AHSG, CCDC91, FCMR, LOC706794,
CDH1, RIPOR1, AZIN2, ARFIP2, BACE1, FGFR2, LMAN1, GANAB, M6PR, ZDHHC17, CNTNAP2, SURF4, MMGT1, FAM114A1, SEC16A, PSKH1, TPP1, P3H2, FUT7, UBXN2A, ZDHHC5, PRKG1, MAN1A2, ARFGAP3, COG7,
COPG1, GRB2, SLC35E1, CHST12, BST2, SNX2, YES1, TSNAX, ATP2C1, IL17RD, FAM174B, GDF15, KDELR2, SLC41A1, PPT1, GCC2, COG5, MON2, LOC715898, VPS52, ST8SIA2, LIPG, COPG2, PLEKHM3, APBB2,
GIGYF2, TRAPPC11, GNAI3, FAM177A1, SYNE1, ARAP1, NCSTN, TM9SF4, LTAP1, ATP7A, TNKS, CCDC88A, VPS51, GBA1, SPAG17, YIF1B, MACF1, ERGIC2, FKTN, MAPK3, SGCE, LOC698672, MAN1A1, BLZF1, CLSPN,
GCNT4, SLC22A13, CYB5R2, TGOLN2, RAB31, ATP8B4, MPL, GKAP1, SHH, GPR143, STRN3, LOC114675504, SERINC5, VPS54, LOC722977, PLD1, RAB7B, GBF1, SLC35B4, PHEX, LAX1, CST3, SCLY, FGF7, GRN,
ARFGEF2, AP3D1, AP1S2, SERPINA1, MASP2, ARHGAP32, TENM2, ROS1, CCAR1, CHST10, PPP1R15A, WWOX, LMAN2L, LOC100430266, PMEL, SYT1, IFT20, DSE, YIPF1, LACTB2, TRPM4, PKHD1, CAPN2, FAM18B1, PLPP3,
COG3, FBXW8, PDXDC1, AP3S2, ST8SIA4, TLR6, GOLGA5, YIPF5, SAR1B, TJAP1, B2M, ENPP7, AP1S1, GGA2, POF1B, GAK, AP1M2, CLASP2, BIRC6, ARFIP1, LMTK2, SDF4, VCAM1, TMEM115, SACM1L,
FKRP, SRGN, VPS13A, ST3GAL1, GARIN1A, GLA, KDELR3, TMEM130, ABCA7, STMN3, TRAPPC4, AP1G1, TVP23A, EMP2, ACER2, A0A5F7ZJX0, SLC26A11, HCK, ACHE, CSPG5, ENTPD6, TRAPPC9, AP3B2, MAP2K2, SPP1,
STX5, DHH, PCSK6, DHX58, APBA2, RNF122, AP3M1, AP3S1, ARF1, TNFRSF10A, PLK3, CPE, SLC35C1, CLEC18A, CD33, EGFR, ACO1, NAPEPLD, USP6NL, RFK, FTCD, BACE2, MANEA, PCSK5, FIBIN,
EMID1, TMC8, MYH9, SLC35D4, BSDC1, NUCB1, PSEN1, TMEM43, LOC713596, SULF1, GORAB, STING1, SPINT2, APLP1, TGM4, ATP8B2, KIFAP3, ARFGEF1, RAPSN, AGTRAP, VIPAS39, KIF20A, RABGAP1L, STX16, GARIN3,
COPE, GGA3, FGD1, SLC50A1, SULF2, ANGPTL3, KLHL20, ATP1A3, GABARAPL2, OLFM3, UBXN2B, PSENEN, ARFGAP1, SMPD3, MAPKAP1, ATP8A1, NMT2, BOK, TMBIM4, CUBN, YIF1A, AFTPH, ATF6, UST, GABARAP,
GOLM2, LRPAP1, FGF22, DBI, FAM241A, SLC39A13, APH1A, LOC716687, TVP23B, APC2, CHST9, RAB32, PEX5, ARHGEF2, USP33, BET1, S100A3, TRAPPC2L, TSC2, EXOC3, NPC1, TRAPPC10, SLC38A10, PTGDS, ARFGAP2,
ARF4, LOC100427840, RAB38, NOS3, RAB3GAP1, RAB1A, CDK5RAP2, ABCA1, MOB4, FEZ1, CPQ, ARSL, CHST14, POSTN, APOH, GPSM1, GIMAP7, CCDC186, GOLGA2, GLG1, SGSM3, BCL9, TMC6, GOLGB1, CEP57,
CCNB2, COL26A1, MAPK8IP3, PYGB, MAPK15, QSOX1, TRAPPC1, CD14, HHAT, ATP8B1, TLR1, MAPRE1, SCYL3, YIPF6, MPPE1, MTOR, A0A5F7ZAC5, VGF, GOPC, AP1B1, SGMS2, HS6ST1, CCNI, RHBDD2, RHOBTB3,
FZD5, RAP2A, LMAN2, AP3M2, HID1, PKMYT1, LRBA, RAB20, HAS3, MAPK1, FNDC3A, ZDHHC13, OSBP, F7GDU5, ACSL3, HOOK3, NEDD9, SLC6A4, GGA1, HAS2, F6TW34, NTN3, NEDD4, MLANA, NEDD4L,
LOC695266, IFT74, BEND5, GARIN4, A0A5F8AIM9, NSFL1C, GOLGA3, IGF2R, RAB6A, STX6, RAB13, RP2, LDLR, ZNF346, AP3B1, SNX17, SNRPA1, GOLPH3L, LEPROT, CD1E, ARF5, IHH, CREB3L4, KBTBD8, LOC100427218,
ATP7B, ABCG1, LPCAT1, ITGA5, DLG1, SYNDIG1L, RAB39B, COPB1, DNM1L, GOLPH3, VPS41, MINK1, FURIN, CTLA4, KDR, RNF125, ST8SIA3, B3GAT3, LRRK2, CANT1, TCP1, FAM3C, DOP1A, AP1S3, F6YCJ6,
CDC20, VPS53, OBSL1, HTT, GIMAP8, PRMT5, ESR1, DENND4B, JAKMIP2, NUDT18, MSLN, SART1, APOE, MYO6, LRRC4, ATP8A2, MYDGF, NDC1, HIP1, MCFD2, DYNC2H1, LRP2, C6H5orf47, SLC35B2, HS3ST4,
TBC1D23, RAF1, COPB2, CSNK1D, RER1, FGFRL1, PICALM, CRIPTO, EFHD1, CHST11, AP1AR, FUT9, SLC35G2, FHDC1, LOC695594, KDELR1, NUCB2, PERP, APBA1, MPHOSPH9, QSOX2, SLC30A10, LOC720574, ADAM10, GNPDA2,
SYN1, LOC114679463, LYZ, ACBD3, CUX1, CBL, DUSP26, PKDCC, NAPG, RNF24, MGAT2, PKD1, CD74, CALU, SLC16A13

Genes annotated directly: is active in, IBA | located in, IEA (96):
ZDHHC21 RAB33B B4GALT5 WDR44 CEP83 GCC1 ITM2B SPATA16 CUL7 RNF128 EXTL3 EBAG9 GALNT2 LOC722582 DRC4 GORASP1 ZDHHC2 MS4A4A GNPTAB RAB41 GLCE TMED10 ARL1 LARGE1 TMEM167A
B4GALT2 SORL1 B4GALT1 BICD1 PAQR3 TMF1 TMEM165 PARM1 TRAPPC12 RAB27B CST7 SYAP1 NDFIP2 CLCN5 YIPF3 TMBIM1 YKT6 TMEM87A SLC30A1 TMED1 PSMG1 GPR108 SLC30A6 FAIM2 SLC30A7
STK16 CCDC170 TMED9 NDST2 RABAC1 ZDHHC22 ZDHHC18 RAB10 PRKN RAB6B CLEC16A GASK1A PLA2G4A B4GAT1 SORT1 GOLGA1 BPNT2 PXYLP1 GASK1B ZDHHC15 PLEKHA3 TRIP11 TXNDC8 TMED3 ZDHHC4
RNF144A MGAT5 GOLIM4 LZTR1 LYSMD3 CHSY3 COG1 MOSMO F6PPY8 MGAT5B GALNT6 CDC50A HEPACAM2 SLC29A3 SLC39A11 MTTP MYOC MALRD1 CLN3 GOLM1 B4GALNT3

Genes annotated directly: is active in, IBA (100):
GALNTL6 RAB25 LARGE2 TMED5 ARFRP1 MANSC1 A0A5F7ZUL7 TBC1D4 GALNT12 RAB8A ENTPD7 MBTPS1 GLT6D1 CAV1 GALNT16 LOC114669717 IFT27 ITM2A TBC1D22A PREPL CEPT1 GALNT17 RNF149 A0A5F8AD86 RAB33A
CAV2 CDC50B MGAT1 LOC708053 A3GALT2 A0A1D5R9Q1 PLOD1 GPR107 INPP5E OSBPL11 GLT8D1 A0A1D5QZW7 ENTPD4 GALNT7 TBC1D5 PLOD2 RAB19 USP32 TMED6 GALNT9 SELENOH ZDHHC6 TBC1D22B TMED4 ZDHHC20
ZDHHC23 DYNAP A0A1D5R4X4 NDFIP1 LOC708234 C14H11orf24 GALNT14 HEATR5A GALNTL5 B4GALNT4 ABO GALNT10 SELENOK VTI1B SEC23IP ST6GAL2 CHPT1 SORCS1 NDUFA9 RAB1B RAB11B TPST2 LOC114669927 CDIPT RAB11A
GALNT15 ST6GAL1 LOC698152 RAB37 GLT8D2 NDST3 AKR7A2 EXTL1 LOC715623 ZDHHC19 ELMOD1 STK24 ZDHHC3 GALNT18 LOC114669859 NDST4 ZDHHC14 ZDHHC1 A0A1D5RAZ7 ZDHHC16 ZDHHC24 GALNT5 RAB26 LOC716637 TBC1D1

Genes annotated directly: located in, IEA | is active in, IBA (36):
- APP (amyloid beta precursor protein)
- ARHGAP21 (Rho GTPase activating protein 21)
- B4GALT4 (beta-1,4-galactosyltransferase 4)
- B4GALT6 (beta-1,4-galactosyltransferase 6)
- B4GALT7 (beta-1,4-galactosyltransferase 7)
- BICD2 (BICD cargo adaptor 2)
- CERT1 (ceramide transporter 1)
- DYM (dymeclin)
- GALNT11 (polypeptide N-acetylgalactosaminyltransferase 11)
- GNPTG (N-acetylglucosamine-1-phosphate transferase subunit gamma)
- GOLGA4 (golgin A4)
- GORASP2 (golgi reassembly stacking protein 2)
- GOSR2 (golgi SNAP receptor complex member 2)
- HEATR5B (HEAT repeat containing 5B)
- IFT57 (intraflagellar transport 57)
- ITM2C (integral membrane protein 2C)
- KIAA0319L (KIAA0319 like)
- NMNAT2 (nicotinamide nucleotide adenylyltransferase 2)
- OSBPL9 (oxysterol binding protein like 9)
- PLOD3 (procollagen-lysine,2-oxoglutarate 5-dioxygenase 3)
- RAB2A (RAB2A, member RAS oncogene family)
- RAB2B (RAB2B, member RAS oncogene family)
- RPGR (retinitis pigmentosa GTPase regulator)
- SLC30A5 (solute carrier family 30 member 5)
- STK26 (serine/threonine kinase 26)
- TANGO2 (transport and golgi organization 2 homolog)
- TICAM2 (TIR domain containing adaptor molecule 2)
- TPST1 (tyrosylprotein sulfotransferase 1)
- VAMP7 (vesicle associated membrane protein 7)
- VTI1A (vesicle transport through interaction with t-SNAREs 1A)
- YIPF2 (Yip1 domain family member 2)
- ZDHHC12 (zinc finger DHHC-type palmitoyltransferase 12)
- ZDHHC7 (zinc finger DHHC-type palmitoyltransferase 7)
- ZDHHC8 (zinc finger DHHC-type palmitoyltransferase 8)
- ZDHHC9 (zinc finger DHHC-type palmitoyltransferase 9)
- ZFPL1 (zinc finger protein like 1)

Genes annotated directly: colocalizes with, IEA (8):
LRP6 PDCD10 PRKCE PTCH1 GALNT1 RAB40C CAMSAP2 RAB40A

Genes annotated directly: located in, IEA | is active in, IBA; IEA (4):
CHPF, CHSY1, CSGALNACT1, CSGALNACT2

Genes annotated directly: part of, IEA (6):
SLC35A2, RASGRP1, PRKD1, NRAS, HRAS, MMD

Genes annotated directly: located in, IEA; ISS (5):
- PCSK9 (proprotein convertase subtilisin/kexin type 9)
- ADRB2 (adrenoceptor beta 2)
- PROC (protein C, inactivator of coagulation factors Va and VIIIa)
- PRNP (prion protein)
- TLR2 (toll like receptor 2)

Genes annotated directly: located in, IEA | is active in, IEA (4):
- PI4KB (phosphatidylinositol 4-kinase beta)
- HS2ST1 (heparan sulfate 2-O-sulfotransferase 1)
- CIDEB (cell death inducing DFFA like effector b)
- ARF6 (ADP ribosylation factor 6)

Genes annotated directly: is active in, IEA | located in, IEA (8):
- LYSET (lysosomal enzyme trafficking factor)
- HS3ST1 (heparan sulfate-glucosamine 3-sulfotransferase 1)
- HS6ST3 (heparan sulfate 6-O-sulfotransferase 3)
- B3GALT6 (beta-1,3-galactosyltransferase 6)
- TMED2 (transmembrane p24 trafficking protein 2)
- HS6ST2 (heparan sulfate 6-O-sulfotransferase 2)
- CUL3 (cullin 3)
- EXT2 (exostosin glycosyltransferase 2)

Genes annotated directly: is active in, IEA (8):
ARMH3, CHST3, DPAGT1, RBX1, SLC35D2, TGDS, TRIM3, XYLT1
